# Deptropine H1-Antihistamine Action

Organism: Rattus norvegicus
Source: SMPDB, Enrichment Map gene sets
Note: members projected from human orthologs

Genes (7):
Hrh1, Gnaq, Prkcb, Gnb1, Plcb1, Nfkb1, Itpr1

Identifier: SMP0062883
